Organism: Homo sapiens
Source: Harmonizome dataset GeneSigDB Published Gene Signatures
Set type: PubMedID
Association: gene-PubMedID associations by PubMedID of publication reporting gene signature
Measurement: association by data aggregation

Genes (134):
- ARL4D (ARF like GTPase 4D)
- IGFBP3 (insulin like growth factor binding protein 3)
- PTGS2 (prostaglandin-endoperoxide synthase 2)
- DUSP6 (dual specificity phosphatase 6)
- TSPO (translocator protein)
- TEX10 (testis expressed 10)
- LETM1 (leucine zipper and EF-hand containing transmembrane protein 1)
- CDK7 (cyclin dependent kinase 7)
- GABRE (gamma-aminobutyric acid type A receptor subunit epsilon)
- JUNB (JunB proto-oncogene, AP-1 transcription factor subunit)
- PLK3 (polo like kinase 3)
- MMP9 (matrix metallopeptidase 9)
- COL7A1 (collagen type VII alpha 1 chain)
- APP (amyloid beta precursor protein)
- PSMC3IP (PSMC3 interacting protein)
- MYCL (MYCL proto-oncogene, bHLH transcription factor)
- LIMK1 (LIM domain kinase 1)
- CCN2 (cellular communication network factor 2)
- ATF7 (activating transcription factor 7)
- GABPB1 (GA binding protein transcription factor subunit beta 1)
- CYP1A1 (cytochrome P450 family 1 subfamily A member 1)
- BLVRB (biliverdin reductase B)
- HYAL1 (hyaluronidase 1)
- FOS (Fos proto-oncogene, AP-1 transcription factor subunit)
- MET (MET proto-oncogene, receptor tyrosine kinase)
- GABRA1 (gamma-aminobutyric acid type A receptor subunit alpha1)
- ODC1 (ornithine decarboxylase 1)
- CPSF1 (cleavage and polyadenylation specific factor 1)
- RIN2 (Ras and Rab interactor 2)
- IFRD2 (interferon related developmental regulator 2)
- NFIC (nuclear factor I C)
- ACVRL1 (activin A receptor like type 1)
- NAGLU (N-acetyl-alpha-glucosaminidase)
- NAT10 (N-acetyltransferase 10)
- ALDH1A3 (aldehyde dehydrogenase 1 family member A3)
- DNAJB4 (DnaJ heat shock protein family (Hsp40) member B4)
- FASN (fatty acid synthase)
- PRKAR2B (protein kinase cAMP-dependent type II regulatory subunit beta)
- DUSP5 (dual specificity phosphatase 5)
- VEGFA (vascular endothelial growth factor A)
- BIK (BCL2 interacting killer)
- FGR (FGR proto-oncogene, Src family tyrosine kinase)
- LAMA3 (laminin subunit alpha 3)
- GSR (glutathione-disulfide reductase)
- SLC20A1 (solute carrier family 20 member 1)
- NCOA2 (nuclear receptor coactivator 2)
- PLAU (plasminogen activator, urokinase)
- LRP8 (LDL receptor related protein 8)
- APOA1 (apolipoprotein A1)
- LRP6 (LDL receptor related protein 6)
- F2R (coagulation factor II thrombin receptor)
- SERINC1 (serine incorporator 1)
- ITGA2 (integrin subunit alpha 2)
- EPS15L1 (epidermal growth factor receptor pathway substrate 15 like 1)
- KLRD1 (killer cell lectin like receptor D1)
- SSR2 (signal sequence receptor subunit 2)
- IL1B (interleukin 1 beta)
- GADD45B (growth arrest and DNA damage inducible beta)
- TFDP2 (transcription factor Dp-2)
- CYP27A1 (cytochrome P450 family 27 subfamily A member 1)
- CR1L (complement C3b/C4b receptor 1 like)
- NR1H4 (nuclear receptor subfamily 1 group H member 4)
- EFNA1 (ephrin A1)
- SNRPN (small nuclear ribonucleoprotein polypeptide N)
- POU2F2 (POU class 2 homeobox 2)
- ZMYND8 (zinc finger MYND-type containing 8)
- PTPRN (protein tyrosine phosphatase receptor type N)
- DST (dystonin)
- IL1R2 (interleukin 1 receptor type 2)
- GPCPD1 (glycerophosphocholine phosphodiesterase 1)
- PTEN (phosphatase and tensin homolog)
- NR1H3 (nuclear receptor subfamily 1 group H member 3)
- GSK3B (glycogen synthase kinase 3 beta)
- STK4 (serine/threonine kinase 4)
- WEE1 (WEE1 G2 checkpoint kinase)
- EPHB2 (EPH receptor B2)
- PRKAR1A (protein kinase cAMP-dependent type I regulatory subunit alpha)
- ALDH3B2 (aldehyde dehydrogenase 3 family member B2)
- IL1RAP (interleukin 1 receptor accessory protein)
- CD55 (CD55 molecule (Cromer blood group))
- MCM5 (minichromosome maintenance complex component 5)
- MT1H (metallothionein 1H)
- TNFAIP3 (TNF alpha induced protein 3)
- CFHR3 (complement factor H related 3)
- UBE2B (ubiquitin conjugating enzyme E2 B)
- TM4SF1 (transmembrane 4 L six family member 1)
- ROS1 (ROS proto-oncogene 1, receptor tyrosine kinase)
- CDKN3 (cyclin dependent kinase inhibitor 3)
- HLTF (helicase like transcription factor)
- KLF10 (KLF transcription factor 10)
- LIF (LIF interleukin 6 family cytokine)
- FILIP1L (filamin A interacting protein 1 like)
- ANGPTL4 (angiopoietin like 4)
- DUSP10 (dual specificity phosphatase 10)
- NQO1 (NAD(P)H quinone dehydrogenase 1)
- PTPRZ1 (protein tyrosine phosphatase receptor type Z1)
- TF (transferrin)
- TNFSF10 (TNF superfamily member 10)
- INSIG1 (insulin induced gene 1)
- TACSTD2 (tumor associated calcium signal transducer 2)
- GNAI2 (G protein subunit alpha i2)
- CYP1B1 (cytochrome P450 family 1 subfamily B member 1)
- HSPA14 (heat shock protein family A (Hsp70) member 14)
- AMPH (amphiphysin)
- HBEGF (heparin binding EGF like growth factor)
- PLAUR (plasminogen activator, urokinase receptor)
- LAMB3 (laminin subunit beta 3)
- PRKCD (protein kinase C delta)
- MMP1 (matrix metallopeptidase 1)
- PTK2 (protein tyrosine kinase 2)
- LTBP2 (latent transforming growth factor beta binding protein 2)
- MT1E (metallothionein 1E)
- XRCC6 (X-ray repair cross complementing 6)
- VPS33B (VPS33B late endosome and lysosome associated)
- LAMA4 (laminin subunit alpha 4)
- AZGP1 (alpha-2-glycoprotein 1, zinc-binding)
- PRKAG1 (protein kinase AMP-activated non-catalytic subunit gamma 1)
- PTPN1 (protein tyrosine phosphatase non-receptor type 1)
- PINK1 (PTEN induced kinase 1)
- LEPR (leptin receptor)
- SERPINB2 (serpin family B member 2)
- TIMP2 (TIMP metallopeptidase inhibitor 2)
- MARCKSL1 (MARCKS like 1)
- RPL11 (ribosomal protein L11)
- STAT3 (signal transducer and activator of transcription 3)
- PHC1 (polyhomeotic homolog 1)
- SAA1 (serum amyloid A1)
- COL16A1 (collagen type XVI alpha 1 chain)
- POSTN (periostin)
- COX6C (cytochrome c oxidase subunit 6C)
- S100A2 (S100 calcium binding protein A2)
- MT2A (metallothionein 2A)
- ZFX (zinc finger protein X-linked)
- AMD1 (adenosylmethionine decarboxylase 1)

Gene list: 11988840-Table1
Study: PMID:11988840
Link: http://genesigdb.org/genesigdb/signaturedetail.jsp?signatureId=11988840-Table1
